# congenital muscular dystrophy with rapid progression

Organism: Danio rerio
Source: Alliance of Genome Resources disease annotations
Evidence codes: IEA electronic annotation

A congenital muscular dystrophy characterized by hypotonia and poor feeding apparent in infancy, delayed motor development with poor head control and inability to sit or walk, progressive weakness and lethargy, and respiratory insufficiency that has material basis in homozygous or compound heterozygous mutation in the BET1 gene on chromosome 7q21.

Associated genes (1):
- bet1 (Bet1 golgi vesicular membrane trafficking protein): implicated via orthology, IEA based on BET1 (Hsa)

Identifier: DOID:0061202
Synonyms: MDRP
Parent terms: is a congenital muscular dystrophy; is a autosomal recessive disease
